# 2-Methoxyestrone 3-glucuronide

Organism: Homo sapiens
Source: Harmonizome dataset HMDB Metabolites of Enzymes
Set type: metabolite
Association: protein-metabolite associations by manual literature curation
Measurement: association by literature curation

Genes (19):
UGT1A3, UGT1A6, UGT2B10, UGT1A7, UGT2B11, UGT1A10, UGT2B17, UGT1A8, GUSB, UGT2B7, UGT2A3, UGT1A9, UGT2B4, UGT2A1, UGT1A5, UGT1A4, UGT2B28, UGT2B15, UGT1A1

Link: http://www.hmdb.ca/metabolites/HMDB04482
